CTCF_Caco-2_hg19_1 (part 4 of 4)
Homo sapiens, Harmonizome dataset ENCODE Transcription Factor Binding Site Profiles

Set type: transcription factor binding site profile
Association: gene-transcription factor binding site profile associations by binding of transcription factor near transcription start site of gene in cell line
Measurement: transcription factor DNA-binding by ChIP-seq

Genes, continued:
SEZ6L2, SF1, SF3A2, SF3A3, SF3B2, SF3B4, SF3B6, SFI1, SFMBT1, SFN, SFR1, SFRP4, SFRP5, SFT2D3, SFTPA1, SFTPA2, SFXN2, SFXN3, SFXN4, SFXN5, SGCE, SGCZ, SGF29, SGK2, SGMS1,
SGO2, SGPL1, SGPP1, SGSH, SGSM1, SGSM2, SGSM3, SGTA, SGTB, SH2B1, SH2B2, SH2B3, SH2D2A, SH2D3A, SH2D4A, SH2D4B, SH2D5, SH2D6, SH3BGR, SH3BGRL3, SH3BP1, SH3BP5L, SH3GL1, SH3GLB1, SH3GLB2,
SH3KBP1, SH3PXD2A, SH3PXD2B, SH3RF1, SH3RF3, SH3TC2, SH3YL1, SHB, SHBG, SHC1, SHC4, SHISA6, SHISA9, SHISAL2A, SHLD2, SHMT1, SHMT2, SHOC2, SHROOM1, SHROOM2, SHTN1, SIAH2, SIDT1, SIDT2, SIGLECL1,
SIK1, SIK2, SIK3, SIM2, SINHCAF, SIPA1, SIPA1L3, SIRAL1, SIRAL2, SIRT1, SIRT3, SIRT4, SIRT5, SIVA1, SIX1, SIX5, SKA3, SKI, SKIC3, SKIDA1, SKIL, SLAIN1, SLAIN2, SLC10A2, SLC10A3,
SLC11A2, SLC12A2, SLC12A5, SLC12A9, SLC13A2, SLC14A1, SLC14A2, SLC15A1, SLC15A4, SLC16A1, SLC16A11, SLC16A14, SLC16A2, SLC16A5, SLC16A6, SLC16A9, SLC17A1, SLC17A5, SLC17A9, SLC18A1, SLC18B1, SLC19A2, SLC1A4, SLC20A1, SLC20A2,
SLC22A11, SLC22A17, SLC22A23, SLC22A3, SLC22A4, SLC22A5, SLC22A8, SLC23A3, SLC24A3, SLC25A1, SLC25A10, SLC25A12, SLC25A13, SLC25A15, SLC25A17, SLC25A18, SLC25A19, SLC25A21, SLC25A22, SLC25A23, SLC25A24, SLC25A25, SLC25A28, SLC25A3, SLC25A30,
SLC25A36, SLC25A37, SLC25A38, SLC25A39, SLC25A4, SLC25A40, SLC25A42, SLC25A44, SLC25A45, SLC25A48, SLC25A5, SLC25A5-AS1, SLC25A51, SLC26A11, SLC26A2, SLC26A4, SLC26A5, SLC26A6, SLC27A2, SLC27A3, SLC27A4, SLC29A1, SLC29A2, SLC29A3, SLC2A10,
SLC2A11, SLC2A13, SLC2A3, SLC2A4, SLC2A4RG, SLC2A8, SLC30A1, SLC30A10, SLC30A3, SLC30A4, SLC30A5, SLC30A9, SLC31A2, SLC32A1, SLC33A1, SLC33A2, SLC34A1, SLC34A2, SLC35A1, SLC35A3, SLC35A5, SLC35B1, SLC35B2, SLC35B3, SLC35B4,
SLC35C1, SLC35E2A, SLC35E4, SLC35F2, SLC35F5, SLC36A1, SLC36A4, SLC37A1, SLC37A2, SLC37A3, SLC37A4, SLC38A1, SLC38A10, SLC38A11, SLC38A2, SLC38A4, SLC38A8, SLC39A1, SLC39A10, SLC39A13, SLC39A14, SLC39A3, SLC39A5, SLC39A8, SLC39A9,
SLC40A1, SLC43A1, SLC43A2, SLC44A1, SLC44A3, SLC46A1, SLC46A3, SLC48A1, SLC4A1AP, SLC4A2, SLC4A3, SLC4A4, SLC4A8, SLC4A9, SLC50A1, SLC52A2, SLC52A3, SLC5A10, SLC5A2, SLC5A3, SLC5A5, SLC60A1, SLC60A2, SLC61A1, SLC66A1LP,
SLC66A2, SLC66A3, SLC67A1, SLC67A1-AS, SLC67A2, SLC6A17, SLC6A19, SLC6A4, SLC6A6, SLC6A8, SLC6A9, SLC7A1, SLC7A2, SLC7A5P1, SLC7A5P2, SLC7A6, SLC7A6OS, SLC7A7, SLC7A8, SLC9A1, SLC9A4, SLC9A5, SLC9A7, SLC9A8, SLC9C1,
SLC9D1, SLCO3A1, SLCO4A1, SLCO4C1, SLF1, SLFN5, SLFNL1, SLIRP, SLIRP-OT1, SLIT1, SLIT2, SLIT3, SLITRK2, SLITRK5, SLITRK6, SLMAP, SLMO2-ATP5E, SLTM, SLURP1, SLX4IP, SMAD1, SMAD2, SMAD3, SMAD5, SMAD6,
SMAD7, SMAGP, SMAP1, SMARCA1, SMARCA2, SMARCAD1, SMARCC2, SMARCD1, SMARCE1, SMC1B, SMCHD1, SMCO4, SMCP, SMCR5, SMG5, SMG7, SMG7-AS1, SMIM11, SMIM12, SMIM13, SMIM19, SMIM29, SMIM3, SMIM45, SMIM5,
SMIM7, SMIM8, SMNDC1, SMOC1, SMPD1, SMPD2, SMPD3, SMPD4, SMPDL3A, SMPDL3B, SMS, SMTN, SMTNL2, SMUG1, SMYD2, SMYD3, SMYD5, SNAI1, SNAI2, SNAI3, SNAP25, SNAPC3, SNAPC4, SNAPC5, SNAPIN,
SNAR-E, SNAR-G1, SNAR-G2, SNAR-H, SNAR-I, SNF8, SNHG11, SNHG12, SNHG20, SNHG29, SNHG32, SNHG4, SNHG5, SNHG7, SNHG9, SNORA10, SNORA13, SNORA14A, SNORA14B, SNORA16A, SNORA17A, SNORA17B, SNORA24, SNORA37, SNORA3A,
SNORA4, SNORA44, SNORA6, SNORA60, SNORA61, SNORA63, SNORA64, SNORA70, SNORA71D, SNORA71E, SNORA78, SNORA7A, SNORA80B, SNORA81, SNORA84, SNORC, SNORD105, SNORD111B, SNORD124, SNORD126, SNORD12B, SNORD12C, SNORD139, SNORD15A, SNORD19,
SNORD19B, SNORD1C, SNORD24, SNORD36A, SNORD36C, SNORD42A, SNORD42B, SNORD43, SNORD48, SNORD4A, SNORD4B, SNORD50A, SNORD50B, SNORD52, SNORD54, SNORD59A, SNORD59B, SNORD60, SNORD68, SNORD74, SNORD75, SNORD8, SNORD83A, SNORD83B, SNORD93,
SNORD95, SNPH, SNRK, SNRNP25, SNRNP35, SNRPB2, SNRPC, SNRPD1, SNRPD2, SNRPD3, SNRPE, SNRPF, SNRPG, SNTA1, SNTB2, SNTG1, SNU13, SNW1, SNX1, SNX10, SNX11, SNX13, SNX14, SNX15, SNX16,
SNX17, SNX18, SNX19, SNX2, SNX21, SNX22, SNX24, SNX27, SNX3, SNX30, SNX33, SNX5, SOAT1, SOAT2, SOBP, SOCS1, SOCS2, SOCS3, SOCS4, SOCS5, SOD2, SOD3, SOFU1, SOHLH1, SORBS3,
SORCS2, SORD, SORL1, SORT1, SOS1, SOST, SOWAHB, SOWAHC, SOX1, SOX10, SOX12, SOX13, SOX18, SOX30, SOX4, SOX9, SP1, SP2, SP4, SP5, SP8, SP9, SPACA6, SPACDR, SPAG1,
SPAG17, SPAG4, SPAG7, SPAG8, SPAG9, SPAST, SPATA13, SPATA17, SPATA2, SPATA20, SPATA24, SPATA2L, SPATA31E1, SPATA33, SPATA6L, SPATA7, SPATS2, SPATS2L, SPC24, SPDEF, SPDL1, SPECC1, SPECC1L, SPEF1, SPEF2,
SPEG, SPEN, SPEN-AS1, SPG11, SPG7, SPHK1, SPHK2, SPICE1, SPIDR, SPIN2B, SPINDOC, SPINK1, SPINK2, SPINK7, SPINT1, SPINT2, SPMIP4, SPMIP8, SPNS1, SPO11, SPOCD1, SPOCK1, SPOCK3, SPON1, SPOP,
SPOPL, SPOUT1, SPP1, SPPL3, SPR, SPRED1, SPRED2, SPRING1, SPRR1B, SPRTN, SPRY1, SPRY2, SPRY4, SPRYD3, SPRYD4, SPRYD7, SPSB1, SPSB2, SPSB3, SPTB, SPTLC2, SPTLC3, SPTSSB, SQLE, SQOR,
SQSTM1, SRA1, SRBD1, SRC, SRCIN1, SRD5A1, SRD5A3, SREBF2, SREK1IP1, SRF, SRFBP1, SRGAP1, SRGAP3, SRP14, SRP54, SRP9, SRPK1, SRPX, SRRM3, SRRM4, SRRT, SRSF1, SRSF10, SRSF11, SRSF2,
SRSF3, SRSF4, SRSF5, SRSF6, SRSF7, SRSF8, SRSF9, SRXN1, SS18L1, SSBP1, SSBP2, SSBP3, SSH1, SSH2, SSH3, SSNA1, SSPN, SSR1, SSR2, SSR3, SSR4, SSR4P1, SSRP1, SSTR1, SSTR2,
SSTR5, SSU72, SSX2IP, ST13, ST13P4, ST14, ST3GAL2, ST3GAL4, ST3GAL5, ST6GAL1, ST6GALNAC2, ST6GALNAC4, ST8SIA1, STAB2, STAG1, STAG2, STAG3L2, STAG3L4, STAM, STAM2, STAMBPL1, STARD10, STARD3, STARD3NL, STARD7,
STARD8, STARD9, STAT1, STAT2, STAT3, STAT6, STAU1, STAU2, STBD1, STC2, STEAP1, STEAP1B, STEAP2, STEAP3, STIM1, STIM2, STIP1, STK10, STK11IP, STK17A, STK17B, STK25, STK26, STK3, STK31,
STK32B, STK32C, STK36, STK38, STK38L, STK39, STK4, STKLD1, STMN1, STMN3, STMP1, STN1, STOML1, STOML2, STON1, STON1-GTF2A1L, STOX1, STPG1, STPG2, STRA13, STRA8, STRADB, STRIP2, STT3B, STUB1,
STUM, STX10, STX11, STX16, STX16-NPEPL1, STX17, STX1A, STX2, STX3, STX4, STX6, STX7, STX8, STXBP2, STXBP3, STXBP4, STYK1, STYX, STYXL1, SUB1, SUCLG1, SUCO, SUDS3, SUFU, SUGCT,
SUGP1, SUGP2, SUGT1, SUGT1P3, SULF2, SULT1A2, SULT1C2, SULT1C4, SULT6B1, SUMF2, SUMO2, SUN1, SUN5, SUOX, SUPT3H, SUPT5H, SUPT6H, SUPT7L, SUPV3L1, SURF1, SURF2, SURF4, SURF6, SUSD2, SUSD4,
SUSD6, SUV39H2, SV2B, SVIL, SVIP, SWAP70, SYCE2, SYCE3, SYK, SYMPK, SYNE2, SYNE4, SYNGAP1, SYNGR4, SYNJ2, SYNM, SYNPO2, SYNRG, SYPL1, SYS1, SYS1-DBNDD2, SYT12, SYT17, SYT7, SYT8,
SYTL2, SYVN1, SZRD1, TAB1, TAC4, TACC2, TACR1, TADA1, TADA3, TAF10, TAF12, TAF13, TAF15, TAF1B, TAF1C, TAF1D, TAF3, TAF4, TAF5, TAF6L, TAF7, TAF8, TAFA2, TAFA3, TAGLN,
TAGLN2, TALDO1, TAMM41, TANC1, TANGO2, TANGO6, TAOK3, TARBP1, TARBP2, TARS1, TARS2, TARS3, TAS1R1, TAS2R38, TASOR2, TATDN1, TATDN3, TAX1BP3, TBC1D10A, TBC1D10B, TBC1D14, TBC1D15, TBC1D19, TBC1D2, TBC1D20,
TBC1D21, TBC1D22A, TBC1D22B, TBC1D23, TBC1D24, TBC1D25, TBC1D2B, TBC1D31, TBC1D4, TBC1D5, TBC1D7, TBC1D8, TBC1D9, TBC1D9B, TBCA, TBCB, TBCE, TBKBP1, TBL2, TBPL1, TBR1, TBX1, TBX10, TBX2, TBX21,
TBX3, TBX6, TBXAS1, TCAF1, TCAF2, TCAIM, TCAM1P, TCAP, TCEA2, TCEA3, TCEAL1, TCERG1, TCERG1L, TCF12, TCF25, TCF7L1, TCFL5, TCHH, TCHP, TCIRG1, TCN1, TCN2, TCP11, TCP11L2, TCTN1,
TCTN3, TDG, TDP1, TDP2, TDRD3, TDRD5, TDRD7, TDRKH, TEAD2, TEAD3, TEAD4, TEC, TECPR1, TECTA, TEDC1, TEDDM1, TEFM, TEKT2, TEKT4, TELO2, TEN1, TEN1-CDK3, TENT4B, TENT5A, TENT5C,
TERC, TERF2, TES, TESC, TESK1, TESK2, TESMIN, TET1, TEX14, TEX19, TEX22, TEX26, TEX261, TEX264, TEX30, TEX55, TEX9, TFAM, TFAP2C, TFAP4, TFB1M, TFB2M, TFCP2, TFDP1, TFE3,
TFEB, TFF3, TFG, TFIP11, TGDS, TGFA, TGFB1, TGFB1I1, TGFB2, TGFB3, TGFBI, TGFBR2, TGFBRAP1, TGIF2, TGIF2-RAB5IF, TGM2, TGOLN2, TGS1, TH, THADA, THAP10, THAP11, THAP12, THAP2, THAP3,
THAP5, THAP6, THAP8, THAP9, THBD, THBS1, THBS3, THEM4, THEM6, THOC1, THOC2, THOC3, THOC5, THOP1, THRAP3, THRB, THRSP, THSD1P1, THSD7A, THUMPD1, THUMPD3, THYN1, TIA1, TIAM1, TICAM1,
TICAM2, TIFA, TIGD1, TIGD2, TIGD3, TIGD4, TIGD5, TIGD6, TIGD7, TIMCC, TIMELESS, TIMM10, TIMM22, TIMM44, TIMM50, TIMM8B, TIMM9, TIMP2, TIMP3, TINAGL1, TINCR, TINF2, TIPARP, TIPARP-AS1, TIPE2,
TIPRL, TIRAP, TJP1, TK1, TK2, TKFC, TLCD1, TLCD2, TLCD3B, TLCD4-RWDD3, TLCD5, TLE1, TLE3, TLE5, TLL1, TLL2, TLN1, TLN2, TLR1, TLR10, TLR2, TLR3, TLR5, TLR6, TLX1,
TLX1NB, TM2D3, TM4SF18, TM4SF20, TM7SF2, TM7SF3, TM9SF1, TM9SF2, TM9SF3, TMA16, TMBIM1, TMBIM4, TMBIM6, TMC4, TMC5, TMC6, TMC7, TMC8, TMCC2, TMCC3, TMCO1, TMCO4, TMCO6, TMED1, TMED10,
TMED2, TMED3, TMED5, TMED8, TMEFF1, TMEM101, TMEM102, TMEM105, TMEM106A, TMEM106B, TMEM106C, TMEM109, TMEM11, TMEM114, TMEM116, TMEM120A, TMEM120B, TMEM121, TMEM121B, TMEM123, TMEM127, TMEM128, TMEM131L, TMEM132E, TMEM134,
TMEM135, TMEM138, TMEM140, TMEM141, TMEM143, TMEM144, TMEM145, TMEM14A, TMEM150A, TMEM150C, TMEM158, TMEM161A, TMEM161B, TMEM164, TMEM167B, TMEM170A, TMEM175, TMEM179B, TMEM18, TMEM184A, TMEM184C, TMEM185B, TMEM186, TMEM191A, TMEM192,
TMEM198, TMEM200B, TMEM201, TMEM205, TMEM208, TMEM214, TMEM216, TMEM217, TMEM219, TMEM221, TMEM223, TMEM229B, TMEM230, TMEM231, TMEM232, TMEM238, TMEM242, TMEM243, TMEM245, TMEM25, TMEM250, TMEM253, TMEM255B, TMEM258, TMEM260,
TMEM263, TMEM266, TMEM267, TMEM272, TMEM31, TMEM35B, TMEM38A, TMEM39A, TMEM39B, TMEM41A, TMEM41B, TMEM42, TMEM43, TMEM44, TMEM45A, TMEM45B, TMEM50A, TMEM50B, TMEM51, TMEM51-AS1, TMEM52, TMEM54, TMEM60, TMEM61, TMEM62,
TMEM63A, TMEM63B, TMEM63C, TMEM64, TMEM65, TMEM68, TMEM70, TMEM72-AS1, TMEM74B, TMEM79, TMEM80, TMEM82, TMEM86A, TMEM92, TMEM95, TMEM97, TMEM9B, TMF1, TMOD1, TMOD3, TMOD4, TMPO, TMPRSS13, TMPRSS2, TMPRSS9,
TMSB10, TMSB15A, TMSB15B, TMT1B, TMTC2, TMTC4, TMX1, TMX4, TNFAIP2, TNFAIP3, TNFAIP8, TNFAIP8L2-SCNM1, TNFRSF10A, TNFRSF10A-DT, TNFRSF10B, TNFRSF10D, TNFRSF11A, TNFRSF12A, TNFRSF13C, TNFRSF14, TNFRSF19, TNFRSF1A, TNFRSF21, TNFRSF25, TNFRSF9,
TNIK, TNIP2, TNIP3, TNK1, TNK2, TNNC1, TNNI2, TNNT2, TNNT3, TNPO2, TNR, TNRC6A, TNS1, TNS2, TNS3, TNS4, TOB1, TOB2, TOB2P1, TOE1, TOLLIP, TOM1, TOM1L1, TOM1L2, TOMM20,
TOMM20L, TOMM22, TOMM34, TOMM40L, TOMM6, TOMM7, TONSL, TOP1, TOP2A, TOP3B, TOP6BL, TOPBP1, TOPORS, TOR1AIP1, TOR2A, TOX, TOX3, TOX4, TP53, TP53BP1, TP53BP2, TP53I11, TP53I13, TP53I3, TP53INP2,
TP53RK, TPBG, TPCN1, TPD52, TPD52L1, TPD52L2, TPGS1, TPGS2, TPH2, TPI1, TPK1, TPM1, TPM4, TPMT, TPPP3, TPR, TPRA1, TPRG1L, TPRN, TPST1, TPT1, TPTE2P1, TPTE2P6, TPX2, TRA2A,
TRA2B, TRABD2A, TRADD, TRAF1, TRAF3IP2, TRAF4, TRAF6, TRAIP, TRAK2, TRAM1, TRAM1L1, TRAM2, TRANK1, TRAPPC1, TRAPPC10, TRAPPC11, TRAPPC12, TRAPPC13, TRAPPC2, TRAPPC2L, TRAPPC3, TRAPPC5, TRAPPC6A, TRAPPC6B, TRDMT1,
TREH, TREX1, TRIB1, TRIB2, TRIB3, TRIL, TRIM13, TRIM14, TRIM17, TRIM23, TRIM24, TRIM3, TRIM37, TRIM4, TRIM41, TRIM45, TRIM46, TRIM47, TRIM5, TRIM52, TRIM65, TRIM67, TRIM68, TRIM8, TRIO,
TRIOBP, TRIP10, TRIP4, TRIR, TRMO, TRMT10A, TRMT10B, TRMT11, TRMT112, TRMT2A, TRMT44, TRMT6, TRMU, TRNT1, TRPC1, TRPC3, TRPC4, TRPC4AP, TRPC7, TRPM4, TRPM7, TRPS1, TRPT1, TRPV2, TRRAP,
TRUB2, TSACC, TSC2, TSC22D2, TSC22D3, TSEN2, TSEN34, TSEN54, TSFM, TSG101, TSGA10, TSHR, TSKS, TSKU, TSLIG3A, TSLIG3B, TSLIG3C, TSNAXIP1, TSPAN12, TSPAN14, TSPAN15, TSPAN17, TSPAN2, TSPAN31, TSPAN33,
TSPAN4, TSPAN5, TSPAN6, TSPEAR, TSPOAP1, TSPYL1, TSR1, TSSC4, TSSK3, TSSK6, TST, TSTD1, TSTD2, TTC12, TTC13, TTC14, TTC19, TTC21B, TTC22, TTC27, TTC3, TTC31, TTC32, TTC33, TTC39B,
TTC5, TTC7A, TTC7B, TTC8, TTC9B, TTC9C, TTF2, TTI1, TTLL1, TTLL11, TTLL12, TTLL3, TTLL4, TTPA, TTPAL, TTYH2, TUBA1A, TUBA1B, TUBA1C, TUBA4A, TUBA4B, TUBA8, TUBB2A, TUBB2B, TUBB3,
TUBB4B, TUBBP5, TUBD1, TUBE1, TUBG1, TUBG2, TUBGCP2, TUBGCP3, TUBGCP4, TUBGCP5, TUBGCP6, TUFM, TUFT1, TUG1, TULP2, TULP3, TUT1, TUT4, TUT7, TVP23B, TWF1, TWF2, TWSG1, TXNDC16, TXNDC9,
TXNL4A, TXNL4B, TXNRD3, TYK2, TYMS, TYMSOS, TYRO3, TYSND1, TYW1B, TYW2, TYW3, TYW5, U2AF1, U2AF1L4, U2AF2, UACA, UBA52, UBA6, UBAC1, UBAC2, UBAC2-AS1, UBALD1, UBALD2, UBAP2, UBAP2L,
UBASH3B, UBB, UBC, UBE2A, UBE2B, UBE2C, UBE2D1, UBE2D4, UBE2E1, UBE2E3, UBE2G1, UBE2G2, UBE2H, UBE2L6, UBE2O, UBE2Q1, UBE2Q2P1, UBE2R2, UBE2T, UBE2W, UBE2Z, UBE3A, UBE3B, UBE3C, UBE3D,
UBE4B, UBFD1, UBIAD1, UBL5, UBL7, UBLCP1, UBN1, UBOX5, UBP1, UBQLN1, UBQLN4, UBR2, UBR3, UBR4, UBR7, UBTD1, UBTD2, UBTF, UBXN1, UBXN2A, UBXN2B, UBXN4, UCHL3, UCHL5, UCK1,
UCK2, UCKL1, UCKL1-AS1, UCN3, UCP2, UFD1, UFL1, UFSP2, UGCG, UGDH, UGP2, UGT1A5, UGT3A1, UGT8, UHMK1, UIMC1, ULBP1, ULBP3, ULK2, ULK3, UMODL1-AS1, UMPS, UNC119, UNC13B, UNC13D,
UNC45A, UNC45B, UNC50, UNC5B, UNC5CL, UNC79, UNK, UNKL, UPF1, UPF3A, UPK2, UPK3A, UPK3B, UPP1, UQCC1, UQCC2, UQCC4, UQCC5, UQCR10, UQCR11, UQCRB, UQCRC1, UQCRH, UQCRQ, URB1,
URB1-DT, URGCP, URGCP-MRPS24, URM1, UROC1, UROD, USB1, USF2, USF3, USH1G, USO1, USP1, USP12, USP13, USP14, USP15, USP16, USP2, USP20, USP21, USP22, USP27X, USP28, USP3, USP32,
USP34, USP35, USP36, USP38, USP39, USP4, USP42, USP43, USP47, USP48, USP5, USP53, USP6NL, USPL1, UST, UTP23, UTP25, UTP3, UTP6, UVRAG, VAMP1, VAMP4, VANGL1, VASH2, VASP,
VAV2, VBP1, VCF1, VCF2, VCL, VCP, VDR, VEGFA, VEGFD, VEZT, VGLL2, VGLL3, VGLL4, VHL, VIL1, VIM, VIPAS39, VIRMA, VIT, VKORC1, VLDLR, VMA12, VMA22, VMO1, VNN1,
VNN3P, VPS11, VPS13A, VPS13C, VPS13D, VPS18, VPS25, VPS26A, VPS26B, VPS33A, VPS33B, VPS35, VPS35L, VPS36, VPS37A, VPS37B, VPS37C, VPS37D, VPS41, VPS45, VPS4A, VPS50, VPS72, VPS8, VPS9D1,
VRK2, VRK3, VRTN, VSIG10, VSIR, VSNL1, VSTM2L, VSTM5, VTA1, VTI1A, VTI1B, VTN, VTRNA1-2, VWA2, VWA3B, VWA5A, VWA5B2, VWCE, VWDE, WAC, WAPL, WARS1, WARS2, WASF1, WASF2,
WASL, WBP1, WBP2, WBP4, WDFY1, WDFY2, WDFY3, WDFY3-AS2, WDHD1, WDR18, WDR19, WDR20, WDR25, WDR26, WDR27, WDR31, WDR33, WDR38, WDR4, WDR41, WDR45, WDR45B, WDR48, WDR5, WDR54,
WDR59, WDR5B, WDR6, WDR62, WDR70, WDR73, WDR74, WDR75, WDR81, WDR82, WDR83OS, WDR86, WDR87, WDR88, WDR89, WDR90, WDR91, WDR93, WDSUB1, WFDC10A, WFDC2, WFDC3, WFDC9, WHRN, WIPF1,
WIPF2, WIPF3, WIZ, WLS, WNK1, WNT1, WNT10B, WNT11, WNT2B, WNT4, WNT5A, WNT6, WNT7A, WNT8A, WNT9A, WNT9B, WRAP73, WRNIP1, WSB1, WSCD1, WSCD2, WT1, WT1-AS, WTAP, WWC1,
WWC2, WWC2-AS2, WWC3, WWOX, WWTR1-AS1, XDH, XIAP, XIRP1, XKR4, XKR5, XKR6, XKR8, XKR9, XKRX, XPNPEP1, XPNPEP3, XPO5, XPR1, XRCC5, XRCC6, XRN2, XTBD1, XXYLT1, XYLB, YAE1,
YAF2, YAP1, YARS2, YBEY, YBX3, YDJC, YIF1A, YIF1B, YIPF1, YIPF6, YJEFN3, YJU2, YKT6, YLPM1, YME1L1, YOD1, YPEL2, YPEL5, YTHDC1, YTHDC2, YTHDF1, YTHDF2, YWHAB, YWHAG, YWHAH,
YWHAH-AS1, YY1, YY1AP1, ZACN, ZAR1L, ZBBX, ZBED11, ZBED3, ZBED5, ZBTB11, ZBTB16, ZBTB17, ZBTB21, ZBTB33, ZBTB34, ZBTB35, ZBTB37, ZBTB39, ZBTB4, ZBTB40, ZBTB41, ZBTB42, ZBTB44, ZBTB45, ZBTB46,
ZBTB47, ZBTB6, ZBTB7A, ZBTB7B, ZC2HC1A, ZC3H10, ZC3H12C, ZC3H12D, ZC3H13, ZC3H14, ZC3H18, ZC3H6, ZC3H7A, ZC3H7B, ZC3H8, ZC3HAV1, ZC3HAV1L, ZC4H2, ZCCHC12, ZCCHC18, ZCCHC24, ZCCHC3, ZCCHC4, ZCCHC8, ZCCHC9,
ZCWPW1, ZDHHC11, ZDHHC13, ZDHHC16, ZDHHC17, ZDHHC22, ZDHHC23, ZDHHC24, ZDHHC5, ZDHHC6, ZDHHC7, ZDHHC8BP, ZEB1, ZEB1-AS1, ZFAND2B, ZFAND4, ZFAND5, ZFAND6, ZFAS1, ZFC3H1, ZFHX3, ZFP14, ZFP3, ZFP30, ZFP36,
ZFP36L1, ZFP36L2, ZFP41, ZFP62, ZFP64, ZFP69B, ZFP91, ZFP91-CNTF, ZFPM1, ZFTA, ZFTRAF1, ZFX, ZFYVE16, ZFYVE28, ZFYVE9, ZGPAT, ZGRF1, ZHX1, ZHX1-C8orf76, ZHX2, ZIC2, ZKSCAN1, ZKSCAN2, ZMAT5, ZMIZ1,
ZMYM2, ZMYM3, ZMYM5, ZMYND10, ZMYND11, ZMYND12, ZMYND19, ZMYND8, ZNF114, ZNF133, ZNF134, ZNF138, ZNF14, ZNF140, ZNF142, ZNF146, ZNF148, ZNF165, ZNF174, ZNF175, ZNF180, ZNF181, ZNF184, ZNF185, ZNF195,
ZNF197, ZNF20, ZNF202, ZNF205, ZNF207, ZNF211, ZNF212, ZNF217, ZNF219, ZNF22, ZNF22-AS1, ZNF221, ZNF224, ZNF23, ZNF234, ZNF248, ZNF25, ZNF250, ZNF251, ZNF252P, ZNF252P-AS1, ZNF256, ZNF263, ZNF264, ZNF266,
ZNF268, ZNF274, ZNF276, ZNF277, ZNF280A, ZNF280B, ZNF280C, ZNF281, ZNF282, ZNF284, ZNF292, ZNF3, ZNF302, ZNF319, ZNF322, ZNF324, ZNF324B, ZNF335, ZNF337, ZNF33A, ZNF33B, ZNF34, ZNF341, ZNF343, ZNF346,
ZNF354A, ZNF354B, ZNF367, ZNF37A, ZNF37BP, ZNF383, ZNF384, ZNF385A, ZNF385D, ZNF394, ZNF398, ZNF41, ZNF415, ZNF416, ZNF417, ZNF423, ZNF425, ZNF432, ZNF436, ZNF436-AS1, ZNF438, ZNF44, ZNF440, ZNF442, ZNF443,
ZNF449, ZNF45, ZNF460, ZNF461, ZNF462, ZNF473, ZNF480, ZNF485, ZNF487, ZNF488, ZNF490, ZNF491, ZNF496, ZNF497, ZNF500, ZNF501, ZNF502, ZNF503, ZNF503-AS1, ZNF503-AS2, ZNF511, ZNF518A, ZNF525, ZNF526, ZNF528,
ZNF541, ZNF544, ZNF551, ZNF552, ZNF554, ZNF555, ZNF557, ZNF559, ZNF559-ZNF177, ZNF564, ZNF565, ZNF566, ZNF567, ZNF572, ZNF573, ZNF574, ZNF576, ZNF580, ZNF584, ZNF585A, ZNF589, ZNF592, ZNF593, ZNF594, ZNF595,
ZNF597, ZNF600, ZNF605, ZNF607, ZNF611, ZNF616, ZNF618, ZNF620, ZNF621, ZNF624, ZNF627, ZNF638, ZNF639, ZNF644, ZNF649, ZNF664, ZNF664-RFLNA, ZNF670, ZNF670-ZNF695, ZNF674, ZNF675, ZNF684, ZNF687, ZNF689, ZNF69,
ZNF691, ZNF692, ZNF696, ZNF697, ZNF7, ZNF70, ZNF700, ZNF701, ZNF702P, ZNF703, ZNF706, ZNF708, ZNF709, ZNF717, ZNF718, ZNF724, ZNF737, ZNF738, ZNF740, ZNF746, ZNF747, ZNF75A, ZNF76, ZNF761, ZNF764,
ZNF765, ZNF767P, ZNF768, ZNF770, ZNF771, ZNF772, ZNF775, ZNF777, ZNF778, ZNF780A, ZNF781, ZNF783, ZNF785, ZNF786, ZNF787, ZNF789, ZNF791, ZNF8, ZNF805, ZNF808, ZNF813, ZNF816, ZNF816-ZNF321P, ZNF821, ZNF83,
ZNF830, ZNF837, ZNF839, ZNF841, ZNF843, ZNF850, ZNF860, ZNF862, ZNF878, ZNF879, ZNF90, ZNFX1, ZNHIT1, ZNHIT2, ZNHIT6, ZNRD2, ZNRF1, ZNRF2, ZPBP, ZPR1, ZRANB2, ZRANB3, ZSCAN10, ZSCAN16, ZSCAN2,
ZSCAN20, ZSCAN21, ZSCAN22, ZSCAN25, ZSCAN29, ZSCAN32, ZSWIM3, ZSWIM6, ZSWIM7, ZSWIM8, ZUP1, ZW10, ZWINT, ZXDB, ZXDC, ZYG11A, ZYX, ZZZ3
